Disease: Multiple renal cysts
Species: Homo sapiens
Database: DisGeNET, all sources
UMLS: C0431718
Class: Disease or Syndrome

Score 0.3 or more (1):
VHL

Score 0.1 to 0.3 (40):
TSC1, ARVCF, CCND1, COL4A1, COMT, ELN, FLNB, GP1BB, GTF2I, LIMK1, LRP5, NOTCH2, OCRL, PEX13, PKD1, PKHD1, PMM2, PRKCSH, RFC2, RREB1, SALL1, STK11, TBX1, TSC2, HIRA,
UFD1, UMOD, CLIP2, BAZ1B, GTF2IRD1, SEC24C, APC2, SEC63, TBL2, SETD2, DACT1, NSD1, BMPER, DZIP1L, JMJD1C

Score below 0.1, mostly text-mined (5):
EPAS1, MUC1, HNF1B, MLYCD, INVS
